Organism: Candida albicans SC5314
Source: Candida Genome Database phenotype annotations

Genes whose perturbation gives this phenotype (2):
- CDR1 (ATP-binding cassette multidrug transporter): overexpression, heterozygous diploid, classical genetics, overexpression causes resistance to drugs including azoles, terbinafine, cerulenin, nigericin, and b PMID:15486081
- ZCF8 (Zcf8p): null, homozygous diploid, classical genetics PMID:34781731

Phenotype: resistance to chemicals: increased (nigericin)
Parent terms: is a resistance to chemicals: increased
